Curated Gene Ontology annotations of one organism
Evidence codes: ISS sequence or structural similarity

cytoplasm (cellular component, GO:0005737)
- CSP (Circumsporozoite protein): located in, ISS

plasma membrane (cellular component, GO:0005886)
- CSP: located in, ISS

Organism: Plasmodium cynomolgi strain Ceylon
